Organism: Homo sapiens
Source: DisGeNET, curated associations
Class: Congenital Abnormality

Associated genes (5):
- PAFAH1B1 (platelet activating factor acetylhydrolase 1b regulatory subunit 1): score 0.65; CTD; 0 papers
- CTNNA2 (catenin alpha 2): score 0.41; CTD; 1 papers
- NDE1 (nudE neurodevelopment protein 1): score 0.40; CTD; 0 papers
- LAMB1 (laminin subunit beta 1): score 0.30; CTD; 0 papers
- TMTC3 (transmembrane O-mannosyltransferase targeting cadherins 3): score 0.30; CTD; 0 papers

Disease: Pachygyria
UMLS: C0266483
